# abnormal vertebral pedicle morphology

Organism: Mus musculus (genes given as human orthologs)
Source: Harmonizome dataset MPO Gene-Phenotype Associations
Set type: phenotype
Association: gene-phenotype associations from phenotyping studies of knockout mice
Measurement: association by various assays depending on phenotype

Abnormal morphology of a vertebral pedical. (Human Phenotype Ontology, HP_0030277)

Genes (8):
- ACP2 (acid phosphatase 2, lysosomal)
- EVC (EvC ciliary complex subunit 1)
- MESP2 (mesoderm posterior bHLH transcription factor 2)
- PAX1 (paired box 1)
- PSEN1 (presenilin 1)
- RIPPLY2 (ripply transcriptional repressor 2)
- RPL38 (ribosomal protein L38)
- UNCX (UNC homeobox)

Link: http://www.informatics.jax.org/searches/Phat.cgi?id=MP:0004604
